FEMALE REPRODUCTIVE GLAND (part 1 of 2)
Homo sapiens, Enrichr library TISSUES Curated 2025

Set type: genes or proteins expressed in a tissue or cell type
Resource: https://tissues.jensenlab.org/Search

Genes (4788):
A1BG, AACS, AAMDC, AAMP, AANAT, AATF, ABCA12, ABCA5, ABCA8, ABCB5, ABCC10, ABCC11, ABCC12, ABCF1, ABHD1, ABHD10, ABHD11, ABHD12, ABHD15, ABHD17A, ABHD2, ABRAXAS1, ABT1, ACAA1, ACACA,
ACAD10, ACADSB, ACBD3, ACBD4, ACBD5, ACE, ACE2, ACKR3, ACOT9, ACP4, ACR, ACRV1, ACSBG1, ACSBG2, ACSL1, ACSL4, ACSL6, ACSS1, ACTG1, ACTG2, ACTL6A, ACTL7A, ACTL7B, ACTL8, ACTL9,
ACTR10, ACTR1A, ACTR1B, ACTR5, ACTR6, ACTR8, ACTRT1, ACTRT2, ACVR2A, ACYP1, ACYP2, ADAD1, ADAD2, ADAM11, ADAM18, ADAM2, ADAM20, ADAM21, ADAM29, ADAM30, ADAM32, ADAM33, ADAM7, ADAMTS13, ADAMTS7,
ADAMTSL5, ADARB1, ADCK5, ADCY10, ADCY5, ADCYAP1, ADCYAP1R1, ADD1, ADD3, ADGB, ADGRA2, ADGRF4, ADH1B, ADNP2, ADO, ADORA3, ADPGK, ADPRHL1, ADPRM, ADRA2A, ADSS1, AFF2, AFF3, AFG2A, AFG2B,
AGA, AGBL2, AGBL3, AGBL5, AGFG1, AGMAT, AGPAT3, AGR2, AGXT2, AHCTF1, AHCY, AHCYL1, AHI1, AHNAK2, AHSA1, AHSG, AIDA, AJUBA, AK1, AK4, AK7, AK8, AK9, AKAP1, AKAP12,
AKAP13, AKAP14, AKAP3, AKAP4, AKAP8, AKR1B10, AKR1B15, AKR1C1, AKR1C8, AKR1D1, AKR1E2, AKT1, AKT3, AKTIP, ALDH1A2, ALDH1B1, ALDH3A2, ALDH5A1, ALDH9A1, ALG13, ALKBH2, ALKBH6, ALKBH7, ALMS1, ALPK3,
AMBRA1, AMFR, AMHR2, AMMECR1L, AMN1, AMOTL1, AMPD2, AMPD3, AMPH, ANAPC1, ANAPC11, ANAPC2, ANAPC4, ANAPC7, ANGEL1, ANGPT4, ANGPTL1, ANGPTL2, ANHX, ANKAR, ANKEF1, ANKFY1, ANKH, ANKIB1, ANKLE2,
ANKMY1, ANKRD12, ANKRD13A, ANKRD13B, ANKRD16, ANKRD17, ANKRD20A1, ANKRD26, ANKRD27, ANKRD28, ANKRD31, ANKRD34A, ANKRD37, ANKRD44, ANKRD45, ANKRD49, ANKRD53, ANKRD6, ANKRD7, ANLN, ANO1, ANO10, ANO6, ANP32B, ANXA2,
ANXA5, AOPEP, AP1M2, AP2A2, AP2B1, AP3M2, AP4E1, AP5S1, APBA2, APCDD1L, APLF, APLP1, APLP2, APMAP, APOA1, APOBEC4, APOH, APOL3, APOLD1, APPBP2, AQP5, AQP8, AQR, AREL1, ARFGAP1,
ARFGAP2, ARFGAP3, ARFGEF1, ARFIP2, ARG2, ARGLU1, ARHGAP11A, ARHGAP11B, ARHGAP12, ARHGAP19, ARHGAP20, ARHGAP22, ARHGAP30, ARHGAP33, ARHGAP36, ARHGAP42, ARHGAP44, ARHGAP45, ARHGAP5, ARHGAP8, ARHGEF10, ARHGEF26, ARHGEF3, ARHGEF39, ARHGEF40,
ARHGEF6, ARHGEF7, ARID2, ARID3B, ARID4B, ARL13A, ARL15, ARL2BP, ARL4C, ARL4D, ARL6, ARL8A, ARL8B, ARMC10, ARMC12, ARMC2, ARMC3, ARMC8, ARMC9, ARMCX3, ARMCX4, ARMH4, ARPP21, ARRB2, ARRDC4,
ARSA, ARSD, ARSK, ART3, ART5, ARTN, ARV1, ASAH1, ASAP3, ASB17, ASB5, ASB7, ASB9, ASCC1, ASCC3, ASF1B, ASIC1, ASIC3, ASMTL, ASNS, ASPG, ASPSCR1, ASRGL1, ASXL1, ASXL2,
ASXL3, ASZ1, ATAD2, ATE1, ATF7IP2, ATG10, ATG12, ATG16L1, ATG4A, ATG4B, ATG4C, ATG4D, ATG7, ATG9A, ATG9B, ATIC, ATL2, ATL3, ATOSA, ATP10A, ATP11B, ATP11C, ATP1A2, ATP1A4, ATP2A3,
ATP2C1, ATP5F1A, ATP5IF1, ATP5PO, ATP6AP1, ATP6V0A1, ATP6V1E2, ATP6V1H, ATP8A2, ATP8B2, ATP8B3, ATP9B, ATPAF1, ATPAF2, ATPSCKMT, ATRIP, ATXN10, ATXN2L, ATXN3, ATXN7, AUH, AURKA, AURKC, AXDND1, AZGP1,
AZIN2, B3GALNT2, B3GLCT, B3GNT2, B4GALNT2, B4GALNT3, B4GALT1, B4GALT3, BABAM1, BACE2, BAG1, BAG2, BAG3, BAG6, BAHD1, BANF2, BARHL1, BAZ1A, BAZ1B, BAZ2A, BAZ2B, BBC3, BBIP1, BBOF1, BBS4,
BBS5, BBX, BCAR1, BCAR3, BCKDHB, BCL2, BCL2L10, BCL2L13, BCLAF1, BDH1, BDH2, BDP1, BECN1, BEND2, BEND4, BEX3, BFSP1, BICDL1, BIN2, BIRC2, BIRC5, BLOC1S3, BLTP1, BLTP2, BLTP3B,
BLZF1, BMP2K, BMP8B, BMPR1A, BMPR1B, BOD1, BOD1L1, BOD1L2, BOLL, BORCS5, BORCS6, BORCS7, BPIFA3, BPIFB1, BPIFB2, BPNT2, BRAF, BRAT1, BRCA1, BRD10, BRD2, BRD4, BRD8, BRDT, BRF1,
BRMS1L, BRS3, BRSK1, BTBD1, BTBD2, BTBD6, BTBD7, BTBD9, BTC, BTG3, BTG4, BTN1A1, BTN3A3, BTRC, BUB1, BUB3, BYSL, C1GALT1C1, C1QBP, C1QTNF6, C1QTNF7, C1QTNF9B, C2CD2, C2CD3, CA14,
CA2, CAB39, CABIN1, CABLES1, CABS1, CABYR, CACHD1, CACNA1H, CACUL1, CACYBP, CADPS2, CALCOCO1, CALCOCO2, CALHM6, CALML4, CALR3, CAMK2B, CAMSAP1, CAMSAP3, CAND1, CAND2, CANT1, CAPN11, CAPSL, CAPZA3,
CAPZB, CARD16, CARNMT1, CARS1, CARS2, CASC3, CASKIN2, CASP1, CASP4, CATSPER1, CATSPER2, CATSPERD, CATSPERE, CATSPERG, CATSPERH, CATSPERT, CBFA2T2, CBLL1, CBLL2, CBR1, CBX1, CBY2, CC2D1A, CC2D1B, CC2D2B,
CCAR2, CCDC102B, CCDC107, CCDC110, CCDC112, CCDC116, CCDC117, CCDC12, CCDC126, CCDC127, CCDC13, CCDC136, CCDC14, CCDC146, CCDC169-SOHLH2, CCDC170, CCDC178, CCDC18, CCDC180, CCDC181, CCDC182, CCDC186, CCDC187, CCDC191, CCDC33,
CCDC34, CCDC38, CCDC39, CCDC40, CCDC42, CCDC47, CCDC51, CCDC57, CCDC59, CCDC6, CCDC62, CCDC63, CCDC68, CCDC70, CCDC81, CCDC86, CCDC87, CCDC88A, CCDC90B, CCDC91, CCDC92, CCDC93, CCDC9B, CCIN, CCN5,
CCNA1, CCNB2, CCNB3, CCNG1, CCNI, CCNI2, CCNL1, CCNL2, CCNP, CCNY, CCNYL1, CCP110, CCPG1, CCRL2, CCT2, CCT5, CCT6B, CCZ1B, CD24, CD2BP2, CD300LG, CD320, CD40, CD46, CD47,
CD63, CD9, CDADC1, CDAN1, CDC14C, CDC20, CDC20B, CDC25B, CDC25C, CDC42BPA, CDC42EP1, CDC42EP3, CDC42EP4, CDC50A, CDC7, CDCA2, CDCA3, CDCA5, CDH12, CDH13, CDH15, CDH2, CDH24, CDHR1, CDIP1,
CDIPT, CDK10, CDK12, CDK14, CDK15, CDK16, CDK17, CDK19, CDK2AP1, CDK2AP2, CDK5, CDK5R1, CDK5RAP2, CDK7, CDK8, CDKAL1, CDKL3, CDKN2AIP, CDKN2C, CDNF, CDR2, CDY1, CDY1B, CDY2A, CDY2B,
CDYL, CEACAM19, CEACAM21, CEBPZ, CEL, CELF1, CEND1, CENPC, CENPI, CENPU, CEP104, CEP112, CEP120, CEP128, CEP135, CEP152, CEP164, CEP170, CEP19, CEP192, CEP290, CEP295NL, CEP41, CEP43, CEP44,
CEP57, CEP70, CEP76, CEP85, CEP85L, CEP95, CEP97, CERCAM, CERS3, CES2, CETN1, CETN2, CETN3, CFAP100, CFAP119, CFAP161, CFAP184, CFAP206, CFAP210, CFAP221, CFAP251, CFAP263, CFAP410, CFAP43, CFAP45,
CFAP46, CFAP52, CFAP53, CFAP54, CFAP58, CFAP61, CFAP65, CFAP69, CFAP70, CFAP73, CFAP74, CFAP77, CFAP91, CFAP97, CFH, CGAS, CGGBP1, CGREF1, CH25H, CHAD, CHAF1A, CHAMP1, CHCHD4, CHD6, CHDH,
CHEK1, CHEK2, CHFR, CHIC1, CHKA, CHMP1B, CHMP4B, CHMP7, CHPF, CHPT1, CHST9, CHURC1-FNTB, CIAPIN1, CIART, CIB4, CIBAR1, CILP, CIMAP1A, CIMAP3, CIMIP2A, CIP2A, CIPC, CIRSR, CIZ1, CKAP2,
CKAP2L, CLASP1, CLASP2, CLCN2, CLCN3, CLCN7, CLDN12, CLDN14, CLDN7, CLDND2, CLEC10A, CLEC12B, CLEC1B, CLEC20A, CLEC2D, CLEC3A, CLEC4M, CLIC1, CLIC4, CLIP4, CLMN, CLN3, CLPB, CLPTM1L, CLPX,
CLTC, CLTCL1, CLU, CLUH, CMC2, CMPK2, CMTM1, CMTM2, CMTM6, CMTR1, CMTR2, CMYA5, CNBD2, CNEP1R1, CNKSR2, CNN1, CNNM1, CNNM3, CNOT1, CNOT10, CNOT11, CNOT12, CNOT2, CNOT3, CNOT4,
CNOT6L, CNOT7, CNOT8, CNST, CNTD1, CNTN3, CNTN4, CNTROB, COA3, COA6, COA8, COASY, COBL, COBLL1, COG2, COG4, COG5, COG7, COL13A1, COL23A1, COL6A1, COL6A2, COL6A5, COL9A1, COLEC11,
COMMD1, COMMD4, COMP, COPB1, COPB2, COPE, COPS2, COPS3, COPS7A, COPS7B, COQ10A, COQ5, COQ8A, COQ8B, COQ9, COTL1, COX4I1, COX6A1, COX6B2, COX7B, COX7C, CPA5, CPEB1, CPEB3, CPLANE1,
CPO, CPSF2, CPXM2, CRACD, CRAMP1, CRB3, CRCP, CREB1, CREBRF, CREM, CRISP2, CRISPLD1, CRISPLD2, CRY1, CRY2, CRYBG3, CRYGB, CRYGD, CRYGN, CRYZ, CRYZL1, CSAG1, CSAG2, CSAG3, CSE1L,
CSMD3, CSN1S1, CSNK1A1L, CSNK1G2, CSNK1G3, CSNK2A2, CSPP1, CSRP3, CST8, CST9L, CSTF1, CSTF2, CSTF2T, CSTL1, CT83, CTAGE1, CTAGE6, CTAGE8, CTCFL, CTDP1, CTNNA2, CTNNBL1, CTNND1, CTNS, CTPS1,
CTPS2, CTSF, CTSS, CTSZ, CTTN, CUL3, CUL4B, CUL5, CUL7, CUL9, CWC15, CWC22, CXCL1, CXCL16, CXCR3, CXXC1, CYB561, CYB5B, CYB5R1, CYB5R2, CYB5R3, CYB5R4, CYLC1, CYLC2, CYP11A1,
CYP19A1, CYP2A6, CYP2C8, CYP2C9, CYP2U1, CYP39A1, CYP4Z1, CYREN, CYS1, CYTH1, CYTH2, CYTIP, CYYR1, DAB2, DAGLB, DALRD3, DAND5, DAOA, DARS2, DAW1, DAZ2, DAZ3, DAZ4, DAZAP1, DAZAP2,
DAZL, DBF4, DBN1, DBNL, DCAF1, DCAF10, DCAF11, DCAF12, DCAF13, DCAF15, DCAF16, DCAF4, DCAF4L1, DCAF4L2, DCAF6, DCAF8L1, DCDC1, DCP1B, DCST1, DCST2, DCT, DCTD, DCTN4, DCTN5, DCUN1D3,
DCXR, DDAH1, DDHD1, DDHD2, DDI1, DDIAS, DDR1, DDX10, DDX11, DDX19B, DDX20, DDX24, DDX25, DDX28, DDX3Y, DDX4, DDX43, DDX53, DDX55, DEAF1, DECR2, DEDD, DEFB106A, DEFB106B, DEFB107A,
DEFB107B, DEFB108B, DEFB118, DEFB119, DEFB121, DEFB123, DEFB124, DEFB125, DEFB126, DEFB127, DEFB128, DEFB129, DEFB132, DEK, DENND1B, DENND2B, DENND2C, DENND4C, DENND5B, DENND6A, DENND6B, DEPDC5, DEPDC7, DEPTOR, DERL3,
DERPC, DEUP1, DFFA, DGAT2, DGCR8, DGKD, DGKH, DHCR24, DHCR7, DHDDS, DHODH, DHRS1, DHRSX, DHX29, DHX32, DHX33, DHX36, DHX40, DHX57, DIAPH3, DIDO1, DIO2, DIPK1C, DIPK2A, DIPK2B,
DIRAS2, DIS3, DIS3L2, DISP1, DIXDC1, DKK2, DKKL1, DLC1, DLEC1, DLGAP1, DLGAP2, DLGAP3, DMAC1, DMAC2, DMD, DMRT1, DMRT2, DMRT3, DMRTA1, DMRTA2, DMRTB1, DMRTC1, DMRTC1B, DMRTC2, DMTF1,
DNAAF1, DNAAF11, DNAAF3, DNAAF6, DNAH1, DNAH10, DNAH11, DNAH12, DNAH17, DNAH2, DNAH3, DNAH5, DNAH7, DNAH8, DNAI1, DNAI2, DNAI3, DNAI4, DNAI7, DNAJA1, DNAJA4, DNAJB1, DNAJB12, DNAJB13, DNAJB14,
DNAJB6, DNAJB8, DNAJC10, DNAJC15, DNAJC16, DNAJC27, DNAJC30, DNAJC5B, DNAJC5G, DNAL4, DNHD1, DNLZ, DNM2, DNMT3A, DNMT3B, DNTT, DNTTIP2, DOC2A, DOCK11, DOCK7, DOCK8, DOK7, DONSON, DPEP2, DPEP3,
DPP8, DPP9, DPPA3, DPPA4, DPT, DPY19L1, DPY19L2, DPYSL2, DR1, DRC1, DRC11, DRC2, DRC4, DRC5, DRC7, DRC8, DRC9, DRD5, DSE, DSEL, DSG1, DSG4, DSN1, DSTN, DTL,
DUSP10, DUSP15, DUSP19, DUSP28, DUSP4, DUSP5, DUSP7, DYDC1, DYDC2, DYM, DYNC1I2, DYNC1LI2, DYNC2H1, DYNC2LI1, DYNLRB1, DYNLRB2, DYNLT1, DYNLT2B, DYRK1B, DYRK3, DYRK4, DYSF, DZANK1, DZIP1, DZIP1L,
DZIP3, E2F7, E2F8, EARS2, EBF1, ECD, ECM1, ECM2, ECT2, EDARADD, EDC4, EDEM1, EDEM3, EDNRA, EDRF1, EEF1AKMT4, EEF1AKMT4-ECE2, EEF1B2, EEF1E1, EEF1G, EEF2, EEIG1, EEPD1, EFCAB10, EFCAB12,
EFCAB3, EFCAB5, EFCAB6, EFCC1, EFHB, EFHC2, EFHD2, EFNB3, EFR3A, EGFL7, EGFLAM, EGLN2, EGLN3, EGR2, EGR3, EHMT1, EID3, EIF2AK1, EIF2AK3, EIF2AK4, EIF2B3, EIF2B4, EIF2D, EIF2S3B, EIF3A,
EIF3L, EIF4B, EIF4E, EIF4E2, EIF4ENIF1, EIF4G3, EIF5, EIF5AL1, EIF5B, EIF6, ELAVL2, ELL2, ELL3, ELMO1, ELMO2, ELMOD2, ELOA2, ELOVL2, ELOVL5, ELP2, ELP4, EMC1, EMC10, EMG1, EMILIN3,
EML3, EML5, EML6, EMSY, ENAH, ENGASE, ENKUR, ENO1, ENOX1, ENPP2, ENPP6, ENSA, ENTHD1, ENTREP1, EP400, EPB41L5, EPC1, EPC2, EPCAM, EPHA10, EPHA6, EPHB4, EPHX1, EPN1, EPPIN,
EPPIN-WFDC6, EPPK1, EPRS1, EPS8, EQTN, ERAL1, ERAP1, ERC2, ERCC2, ERCC6, ERCC6L, ERCC6L2, ERFE, ERG, ERGIC1, ERGIC3, ERI1, ERI2, ERICH3, ERLIN2, ERLN, ERMARD, ERMP1, ERN1, ERO1B,
ERP29, ERRFI1, ERVW-1, ESCO1, ESCO2, ESF1, ESPN, ESPNL, ESR1, ESR2, ESRP1, ESRRB, ESYT3, ETF1, ETFBKMT, ETNK2, ETV2, ETV5, ETV6, EVA1A, EVA1B, EXD1, EXO1, EXO5, EXOC1,
EXOC2, EXOC3, EXOC3L2, EXOC4, EXOC7, EXOSC2, EXT2, EXTL3, EYA4, EZH2, F11R, F2RL1, FABP3, FABP5, FABP7, FAF1, FAHD2B, FAIM, FAM107A, FAM110A, FAM111A, FAM111B, FAM114A2, FAM133B, FAM13B,
FAM161A, FAM161B, FAM163A, FAM170A, FAM170B, FAM181A, FAM184A, FAM185A, FAM186B, FAM187B, FAM209A, FAM209B, FAM20A, FAM217B, FAM220A, FAM234A, FAM241B, FAM53A, FAM76B, FAM81B, FAM8A1, FAM9B, FAM9C, FANCB, FANCE,
FANCM, FANK1, FAR1, FAR2, FARP2, FARSA, FARSB, FASTK, FASTKD1, FAT2, FATE1, FAXC, FAXDC2, FBF1, FBH1, FBLIM1, FBLN7, FBXL13, FBXL17, FBXL19, FBXL22, FBXL5, FBXL7, FBXO11, FBXO15,
FBXO17, FBXO21, FBXO24, FBXO31, FBXO33, FBXO38, FBXO4, FBXO7, FBXO8, FBXO9, FBXW10, FBXW2, FBXW5, FCGR2A, FCHSD2, FDXR, FECH, FEM1C, FER, FER1L5, FEZ2, FEZF1, FFAR3, FGB, FGD4,
FGD5, FGF18, FGF22, FGFBP1, FGFR1, FGFR2, FGFR4, FGGY, FHL5, FIGNL1, FIP1L1, FITM2, FKBP5, FKBP6, FKBPL, FLACC1, FLT1, FLT3, FLYWCH1, FMNL3, FMO5, FMR1NB, FN3KRP, FNBP4, FNDC1,
FNDC3A, FNDC3B, FNDC7, FNDC8, FOLR2, FOXA1, FOXD4, FOXD4L1, FOXJ1, FOXK1, FOXM1, FOXP1, FOXR2, FRAS1, FRAT1, FREM1, FRK, FRMD1, FRMD4B, FRMD8, FRMPD1, FRYL, FSCB, FSCN1, FSCN3,
FSD1, FSHR, FSIP2, FTH1, FTHL17, FTL, FUT4, FUT7, FXR1, FXYD1, FXYD3, FYCO1, FYTTD1, FZD2, GAA, GABARAPL2, GABPB1, GABRB3, GAD1, GADL1, GAK, GAL3ST4, GALC, GALE, GALM,
GALNT14, GALNT15, GALNT6, GALNTL5, GAPDHS, GAPVD1, GAREM1, GARIN1A, GARIN1B, GARIN2, GARIN3, GARIN4, GARIN5A, GARNL3, GART, GAS1, GASK1A, GASK1B, GATAD2A, GBE1, GBP4, GCC2, GCLC, GCNA, GCNT7,
GDAP1, GDF6, GDF7, GDPD5, GEMIN4, GEMIN6, GET1, GET4, GFI1, GGA1, GGA2, GGA3, GGN, GGPS1, GGT6, GHDC, GID4, GIGYF2, GIMAP7, GINM1, GIPC2, GJA4, GJA9, GK2, GK3,
GKAP1, GLB1, GLCCI1, GLE1, GLG1, GLIPR1L1, GLIPR1L2, GLIS3, GLRX2, GLRX5, GLT8D1, GLUL, GLYR1, GMCL1, GMCL2, GMEB2, GML, GMNN, GMPS, GNA11, GNA12, GNA13, GNAI2, GNAL, GNG11,
GNG5, GNPDA1, GNPTG, GNRHR, GNS, GOLGA1, GOLGA6A, GOLGA7, GOLGA8B, GOLPH3, GOLPH3L, GOLT1A, GOLT1B, GORAB, GORASP2, GOSR1, GOT1L1, GPAA1, GPAT2, GPAT3, GPAT4, GPATCH11, GPATCH4, GPATCH8, GPBP1,
GPBP1L1, GPC5, GPCPD1, GPD2, GPHN, GPHRA, GPN1, GPN3, GPNMB, GPR135, GPR137, GPR157, GPR176, GPR18, GPR87, GPRASP2, GPRC5B, GPRC5C, GPRC5D, GPRIN1, GPS1, GPS2, GPX4, GRAMD1C, GRB10,
GRB14, GRB7, GRHL3, GRHPR, GRID1, GRID2, GRK2, GRK4, GRM1, GRN, GRPEL1, GRPR, GRSF1, GRTP1, GSC, GSDMD, GSDME, GSG1, GSN, GSTCD, GSTK1, GSTM1, GSTM2, GSTM3, GSTM4,
GSTO2, GTF2H2C, GTF2H3, GTF2I, GTF2IRD2B, GTF3C4, GTF3C5, GTPBP2, GTPBP4, GTSF1, GUCA1ANB-GUCA1A, GUCD1, GUK1, GXYLT1, H1-7, H2AC1, H2AC25, H2AP, H2BC1, H2BC21, H2BC4, H2BW1, H3-3B, H3-4, H3-5,
H6PD, HACD2, HACE1, HADHA, HARBI1, HARS1, HASPIN, HAT1, HAUS1, HAUS6, HAUS7, HBP1, HCCS, HCFC1, HCFC1R1, HCFC2, HDAC11, HDAC2, HDAC4, HDAC5, HDAC6, HDHD2, HDHD5, HEATR4, HEATR5A,
HEATR9, HECTD1, HEG1, HELLS, HENMT1, HERC6, HERPUD1, HERPUD2, HES6, HEY2, HHAT, HHEX, HHIP, HIBADH, HIBCH, HIC2, HID1, HIF3A, HINFP, HIPK1, HIPK2, HIPK4, HLF, HLTF, HM13,
HMBOX1, HMCN2, HMGA1, HMGB1, HMGB4, HMGCL, HMGN1, HMMR, HMX2, HNRNPAB, HNRNPDL, HNRNPF, HNRNPH3, HOMER2, HOMEZ, HOOK1, HOOK2, HORMAD1, HORMAD2, HOXA1, HOXA11, HOXA5, HOXB4, HP1BP3, HPD,
HPN, HPS4, HPX, HS2ST1, HSD11B1, HSD11B1L, HSD11B2, HSD17B3, HSD17B4, HSD3B7, HSDL2, HSF2BP, HSF5, HSFX1, HSFX2, HSFY1, HSFY2, HSP90AB1, HSPA12B, HSPA13, HSPA14, HSPA1L, HSPA4L, HSPA6, HSPA9,
HSPB1, HSPB7, HSPB9, HSPBAP1, HSPH1, HTR2A, HTR7, HTRA3, HUWE1, HVCN1, HYAL3, HYCC1, HYCC2, HYDIN, HYI, HYLS1, HYPK, ICA1L, ICE2, ID1, IDE, IDH2, IER5, IFFO1, IFNAR1,
IFT122, IFT172, IFT22, IFT38, IFT43, IFT54, IFT56, IFT57, IFT70A, IFT74, IFT80, IFT88, IGDCC3, IGFBP2, IGFBP7, IGFBPL1, IGFN1, IGLL1, IGSF1, IGSF10, IGSF11, IHH, IHO1, IKBIP, IKBKB,
IKZF2, IL12RB1, IL13RA2, IL15, IL16, IL17RD, IL17RE, IL1R2, IL1RAPL1, IL20, IL22RA2, IL25, IL37, IL4I1, IL4R, IL7R, ILKAP, IMP4, IMPACT, INCA1, INCENP, ING1, INHA, INHBA, INO80,
INO80D, INPP4A, INPP4B, INPP5F, INSL3, INSL6, INTS1, INTS11, INTS13, INTS2, INTS3, INTS4, INTS6, INTS7, INTS8, IPO11, IPO13, IPO5, IPO7, IPO8, IPPK, IQCB1, IQCE, IQCF1, IQCF3,
IQCN, IQGAP2, IQUB, IRAG2, IRF2BP1, IRF9, IRGC, ISG15, ISG20L2, ISL1, IST1, ISY1-RAB43, ISYNA1, ITFG2, ITGA3, ITGAV, ITGB1BP1, ITGB3BP, ITIH5, ITLN1, ITM2C, ITPRID1, ITPRID2, ITPRIP, ITPRIPL1,
IVD, IVNS1ABP, IZUMO1, IZUMO2, IZUMO4, JAG1, JAKMIP1, JAKMIP3, JARID2, JAZF1, JHY, JPT1, JPT2, JRKL, JUN, KALRN, KANK1, KANK2, KANK3, KANSL1, KANSL1L, KANSL2, KANSL3, KASH5, KAT2A,
KAT5, KATNAL2, KATNBL1, KAZN, KBTBD12, KBTBD7, KCMF1, KCND1, KCNE1, KCNIP1, KCNJ11, KCNJ13, KCNK6, KCNMA1, KCNMB3, KCNT1, KCNU1, KCTD11, KCTD12, KCTD17, KCTD18, KCTD19, KCTD3, KCTD9, KDELR2,
KDM1A, KDM2A, KDM2B, KDM3A, KDM4B, KDM4C, KDM4D, KDM5A, KEL, KHDC1, KHDC3L, KHDRBS3, KHSRP, KIAA0319L, KIAA0586, KIAA1191, KIAA1217, KIAA1549, KIAA2013, KIDINS220, KIF15, KIF18A, KIF18B, KIF1C, KIF20B,
KIF21A, KIF22, KIF24, KIF26A, KIF27, KIF2A, KIF2B, KIF2C, KIF3A, KIF3B, KIF4A, KIF6, KIF7, KIF9, KIFAP3, KIFC1, KIFC3, KIN, KIRREL1, KIZ, KLC3, KLF17, KLF5, KLF7, KLHDC10,
KLHDC3, KLHDC9, KLHL10, KLHL11, KLHL12, KLHL13, KLHL15, KLHL25, KLHL28, KLHL35, KLHL7, KLK11, KLK5, KLK6, KLK8, KLRK1, KMT2B, KMT2C, KMT5A, KMT5B, KNL1, KNSTRN, KNTC1, KPNA2, KPNA4,
KPNA5, KPNB1, KREMEN2, KRI1, KRR1, KRT16, KRT19, KRT23, KRT33A, KRT4, KRT6A, KRT72, KRT8, KRTAP11-1, KRTAP21-3, KRTAP5-3, KRTAP6-2, KRTCAP2, KRTDAP, KSR2, KTN1, L1TD1, L3HYPDH, L3MBTL4, LAMA5,
LAMB4, LAMP1, LAMP3, LAMP5, LANCL1, LANCL2, LARP1B, LARP7, LARS2, LATS2, LBX1, LCA5, LCA5L, LCMT1, LDAF1, LDHAL6B, LDHC, LDHD, LDLRAD3, LDLRAD4, LEF1, LEFTY2, LEMD1, LEMD3, LENG8,
LETM1, LETM2, LGI4, LGR6, LHCGR, LHX8, LHX9, LIAS, LIMCH1, LIMK2, LIMS1, LIMS2, LIMS3, LIMS4, LIN7A, LIN7B, LIN9, LIPE, LIPJ, LIX1L, LLGL1, LLGL2, LMBR1L, LMBRD2, LMCD1,
LMF1, LMLN, LMNTD1, LOC102724428, LOC112694756, LONRF1, LOXHD1, LOXL3, LOXL4, LPAR1, LPAR3, LPAR6, LPCAT4, LPGAT1, LPIN1, LRAT, LRCH3, LRGUK, LRIF1, LRIG3, LRIT1, LRP10, LRP12, LRPPRC, LRRC19,
LRRC23, LRRC26, LRRC27, LRRC34, LRRC37A3, LRRC37B, LRRC3B, LRRC41, LRRC43, LRRC52, LRRC55, LRRC58, LRRC61, LRRC69, LRRC8B, LRRC9, LRRCC1, LRRFIP2, LRRIQ1, LRRK2, LRRN1, LRTM2, LRTM3, LRTOMT, LRWD1,
LSG1, LSM11, LSM14A, LSM14B, LSMEM1, LSR, LTF, LTN1, LUZP1, LUZP4, LVRN, LY6E, LY86, LYAR, LYPD1, LYPD4, LYPD6, LYPD6B, LYPLA1, LYPLA2, LYRM2, LYRM9, LYSMD3, LYZL1, LYZL2,
LYZL4, LYZL6, LZTFL1, M1AP, MACROD2, MACROH2A1, MAD1L1, MAD2L1, MADD, MAEL, MAGEA1, MAGEA11, MAGEA3, MAGEA6, MAGEA9, MAGEA9B, MAGEB1, MAGEB10, MAGEB18, MAGEB2, MAGEB3, MAGEB4, MAGEB6, MAGED1, MAGED2,
MAGED4, MAGED4B, MAGEH1, MAGI1, MAGI3, MAGOHB, MAGT1, MAJIN, MAK16, MAL2, MALT1, MAMDC2, MAMDC4, MAMLD1, MAMSTR, MAN1A1, MAN1B1, MAN2A2, MAN2C1, MANSC1, MAOA, MAP10, MAP1LC3B, MAP1S, MAP2K4,
MAP2K7, MAP3K12, MAP3K13, MAP3K15, MAP3K2, MAP4K3, MAP4K4, MAP4K5, MAP7D2, MAPK15, MAPKAPK2, MAPKBP1, MARCHF10, MARCHF7, MARCHF8, MARF1, MARVELD3, MAST2, MAT2A, MATCAP2, MATK, MATN2, MATR3, MAU2, MAX,
MB21D2, MBD4, MBD6, MBNL1, MBNL3, MBOAT1, MBOAT2, MBTPS1, MCAT, MCCC2, MCF2, MCL1, MCM10, MCM3, MCM4, MCM8, MCMDC2, MCPH1, MCTP1, MCU, MCUR1, MDC1, MDH1B, MDM4, MDN1,
MEA1, MED20, MED22, MED23, MED25, MED29, MED4, MED6, MED8, MEDAG, MEF2B, MEF2D, MEGF11, MEIOC, MEIS2, MEIS3, MELK, MEMO1, MEOX1, MEP1B, MEST, METTL13, METTL15, METTL23, METTL2B,
METTL4, MEX3B, MFAP3, MFAP3L, MFGE8, MFN1, MFN2, MFSD2A, MFSD6L, MFSD8, MGA, MGARP, MGAT4C, MIA3, MIB2, MICAL1, MICAL2, MICAL3, MICU1, MICU2, MIER1, MIER3, MILR1, MIMS2, MINDY1,
MINDY3, MINDY4, MIOS, MIPEP, MIS18A, MIS18BP1, MITD1, MIURF, MKLN1, MKRN1, MKS1, MLF1, MLF2, MLLT10, MLLT3, MLLT6, MLPH, MLST8, MMAB, MMP1, MMP10, MMP16, MMP19, MMP2, MMP23B,
MMP28, MMS22L, MMUT, MNMIP1, MNS1, MOB1A, MOB2, MOB3B, MOGS, MOK, MORC1, MORC2, MORC4, MORF4L1, MORN5, MOSMO, MOSPD2, MOV10, MOV10L1, MPC1L, MPLKIP, MPP7, MPZL1, MRAS, MRFAP1L1,
MRGBP, MRGPRX3, MRM1, MROH1, MROH2B, MROH7, MRPL17, MRPL20, MRPL24, MRPL33, MRPL36, MRPL37, MRPL4, MRPL41, MRPL43, MRPL45, MRPL51, MRPS31, MRPS5, MRTFA, MRTFB, MRTO4, MS4A14, MS4A6E, MSANTD1,
MSH2, MSH4, MSMO1, MSR1, MSTO1, MTA1, MTA2, MTA3, MTCH1, MTCL1, MTDH, MTFMT, MTFR1, MTFR2, MTG1, MTG2, MTHFD1L, MTHFD2L, MTM1, MTMR11, MTMR2, MTMR6, MTMR9, MTPAP, MTR,
MTSS1, MTUS1, MTX1, MTX2, MUC15, MUC19, MUC4, MUCL1, MUCL3, MXD3, MYB, MYBBP1A, MYC, MYCBP, MYCBPAP, MYEF2, MYL12A, MYL5, MYL6B, MYLK, MYNN, MYO18A, MYO18B, MYO1D, MYO7A
